# AC114812.8

Organism: Homo sapiens
Source: LncTarD

Positively regulated targets (1):
- FUT4 (fucosyltransferase 4): Urinary bladder cancer, ceRNA(miR-371b-5p), cell proliferation(+);cell invasion(+);cell migration(+); PMID 31706102
